GO term: site of double-strand break
Species: Xenopus laevis
Database: Gene Ontology annotations
Description: A region of a chromosome at which a DNA double-strand break has occurred. DNA damage signaling and repair proteins accumulate at the lesion to respond to the damage and repair the DNA to form a continuous DNA helix.
Identifier: GO:0035861
Synonyms: site of DSB
Parent terms: is a site of DNA damage
Aspect: cellular component
Evidence codes: IDA direct assay; IEA electronic annotation; ISS sequence or structural similarity

Genes annotated directly (4):
- arpc1a.S (actin related protein 2/3 complex subunit 1A S homeolog): located in, IDA PMID:29925947
- arpc5l.L (actin related protein 2/3 complex subunit 5-like L homeolog): located in, IDA PMID:29925947
- actr3.S (ARP3 actin-related protein 3 homolog S homeolog): located in, IDA PMID:29925947
- samhd1.L (SAM domain and HD domain 1 L homeolog): located in, IDA PMID:29670289

Genes annotated directly: located in, ISS (9):
- vcp.S (valosin containing protein S homeolog)
- rnf8.S (ring finger protein 8, E3 ubiquitin protein ligase S homeolog)
- arpc3.L (actin related protein 2/3 complex subunit 3 L homeolog)
- rnf138.S (ring finger protein 138 S homeolog)
- actr3.L (ARP3 actin-related protein 3 homolog L homeolog)
- rnf168.L (ring finger protein 168, E3 ubiquitin protein ligase L homeolog)
- rnf8.L (ring finger protein 8, E3 ubiquitin protein ligase L homeolog)
- arpc2.L (actin related protein 2/3 complex subunit 2 L homeolog)
- arpc5.L (actin related protein 2/3 complex subunit 5 L homeolog)

Genes annotated directly: located in, IEA (4):
- parp3.L (poly(ADP-ribose) polymerase family member 3 L homeolog)
- pnkp.S (polynucleotide kinase 3'-phosphatase S homeolog)
- sirt7.L (sirtuin 7 L homeolog)
- tp53bp1.L (tumor protein p53 binding protein 1 L homeolog)

Genes annotated directly: is active in, ISS (6):
mre11.L, nbn.L, parp1.L, rad50.L, rad50.S, topbp1.L
